Organism: Homo sapiens
Source: Harmonizome dataset GeneRIF Biological Term Annotations
Set type: biological term
Association: gene-biological term associations from literature-supported statements describing functions of genes
Measurement: association by literature curation

Genes (10):
- KMT2A (lysine methyltransferase 2A)
- ATF7IP (activating transcription factor 7 interacting protein)
- KDM6A (lysine demethylase 6A)
- EZH2 (enhancer of zeste 2 polycomb repressive complex 2 subunit)
- SETDB1 (SET domain bifurcated histone lysine methyltransferase 1)
- H3-4 (H3.4 histone, cluster member)
- KDM6B (lysine demethylase 6B)
- SPI1 (Spi-1 proto-oncogene)
- RUNX1 (RUNX family transcription factor 1)
- SETDB2 (SET domain bifurcated histone lysine methyltransferase 2)

Gene list: trimethyl
